GO term: protein-RNA adaptor activity
Species: Saccharomyces cerevisiae S288C
Database: Gene Ontology annotations
Description: The binding activity of a protein that brings together another protein and an RNA, permitting those molecules to function in a coordinated way.
Identifier: GO:0140517
Parent terms: is a protein-macromolecule adaptor activity
Child terms with annotated genes: C5-methylcytidine-containing RNA reader activity (1); protein-tRNA adaptor activity (1); N6-methyladenosine-containing RNA reader activity (1)
Aspect: molecular function
Evidence codes: IDA direct assay

Genes annotated directly (1):
- THO1 (Tho1p): enables, IDA PMID:41543169

Further genes annotated to more specific terms (3):
MAM33, PHO92, TAN1
